Organism: Escherichia coli K-12
Source: Gene Ontology annotations
Aspect: cellular component
Further genes annotated only to more specific terms: 529
Evidence codes: EXP inferred from experiment; HDA high-throughput direct assay; IBA biological aspect of ancestor; IC inferred by curator; IDA direct assay; IEA electronic annotation; IEP expression pattern; IMP mutant phenotype; ISS sequence or structural similarity; NAS non-traceable author statement; RCA reviewed computational analysis; TAS traceable author statement

Genes annotated directly (318):
- aat: is active in, IBA | located in, IDA PMID:4909560; IEA
- abgA: is active in, IBA | located in, IDA PMID:20190044
- abgB: is active in, IBA | located in, IDA PMID:20190044; IDA PMID:2254272
- accA: located in, IC PMID:10893421; IEA
- accB: located in, IC PMID:10893421
- accC: located in, IC PMID:10893421
- aceB: is active in, IBA | located in, IDA PMID:4874804; IEA
- aceF: located in, HDA PMID:16858726; IDA PMID:16858726
- aceK (isocitrate dehydrogenase kinase/phosphatase): located in, IC PMID:6292732; IEA
- acnA: located in, IDA PMID:12486059
- acpP (acyl carrier protein): located in, IDA PMID:15459190; HDA PMID:16858726; IEA
- aes: located in, NAS PMID:9576853; IEA
- ahpC: located in, IDA PMID:7499381; IEA
- alkA: is active in, IBA | located in, IDA PMID:7982966
- allB: is active in, IBA | located in, IDA PMID:19248789
- allE: located in, EXP PMID:19935661; EXP PMID:20038185; IEA
- amyA: located in, IDA PMID:1400215; IEA
- ansA: located in, IDA PMID:4962587; IEA
- apaH: is active in, IDA PMID:35294098; IBA
- araB: is active in, IBA | located in, IDA PMID:5336963
- arnB: located in, NAS PMID:12704196
- aroB: located in, IDA PMID:6386050; IEA
- aroH: is active in, IBA | located in, IDA PMID:5335890; IEA
- asnB: located in, IDA PMID:4895361; IDA PMID:6102982
- aspC (aspartate aminotransferase): located in, IDA PMID:352693; IEA
- atoA: located in, EXP PMID:1103739; IEA
- atoC: located in, EXP PMID:16153782; IEA
- atoD: located in, EXP PMID:1103739; IEA
- bipA: located in, EXP PMID:30305394; IEA
- caiA: is active in, IBA | located in, EXP PMID:8060125; IEA
- carA: is active in, IBA | located in, IDA PMID:2682645
- cas1: located in, EXP PMID:21219465; IEA
- cbtA: located in, EXP PMID:28931012; IEA
- chbG: located in, EXP PMID:22797760; IEA
- CheA(S): located in, IDA PMID:334749
- cheB: located in, EXP PMID:358191; IEA
- cheY: located in, IDA PMID:21642453; IEA
- cmtB: located in, IEA; RCA PMID:8353127
- cspA: located in, EXP PMID:2404279; IEA
- cyaY: located in, IDA PMID:17650323; IEA
- cynT: located in, IDA PMID:1740425
- dcp: located in, IDA PMID:216006; IEA
- deaD: located in, EXP PMID:8552679; IEA
- dinB: located in, IC PMID:10488344; IDA PMID:10488344; IEA
- dksA (RNA polymerase-binding transcription factor DksA): located in, HDA PMID:16858726; IEA
- dmsD: is active in, IBA | located in, IEP PMID:12813051; IMP PMID:12813051; IEA
- dnaA: located in, EXP PMID:22574163; IEA
- dnaE: located in, IDA PMID:2997151; IEA
- dnaG: is active in, IBA | located in, IDA PMID:340457
- dnaJ: is active in, IBA | located in, IDA PMID:6220698; IEA
- dnaK: located in, HDA PMID:16858726; IEA
- dnaN: located in, EXP PMID:23994470; IEA
- dsdA: located in, IDA PMID:4917239
- EF-P: is active in, IBA | located in, IDA PMID:1105576; IEA
- entB: located in, EXP PMID:10692387; IEA
- entF: is active in, IBA | located in, EXP PMID:10692387; IEA
- era: located in, TAS PMID:8282709; IEA
- fadA: located in, IDA PMID:334745; IEA
- fadD (long-chain-fatty-acid--CoA ligase): located in, IDA PMID:9030548
- fadE: is active in, IBA | located in, IDA PMID:334745
- fadI: located in, IDA PMID:12270828; IEA
- fdhD (sulfurtransferase for molybdenum cofactor sulfuration): located in, EXP PMID:2170340; IEA
- fdhE: located in, IDA PMID:2170340; IEA
- fhuF: located in, EXP PMID:9990318; IEA
- fldA: located in, IDA PMID:10978155
- folC: is active in, IBA | located in, IDA PMID:2985605
- folE (GTP cyclohydrolase 1): is active in, IBA | located in, IDA PMID:4296838; IDA PMID:821948
- folP: located in, IDA PMID:1657875
- fpr: located in, EXP PMID:7961651; IEA
- frmA: located in, IDA PMID:1731906; IEA
- frr: located in, IDA PMID:9233822; IEA
- ftsE: located in, IDA PMID:10048040
- ftsY: located in, EXP PMID:18281057; EXP PMID:8194520; IEA
- ftsZ: is active in, IBA | located in, IDA PMID:1943703; EXP PMID:1944597; EXP PMID:8917533; IEA
- fucU: located in, IEA; ISS PMID:12738765
- fusA: located in, HDA PMID:16858726; IEA
- galE: located in, IDA PMID:1821806
- galK: located in, IDA PMID:4889465; IEA
- galM: is active in, IBA | located in, IDA PMID:5337146; IEA
- garL: located in, IDA PMID:9772162; IEA
- gcvH (glycine cleavage system H protein): located in, IDA PMID:15642479
- gdhA: located in, IDA PMID:241744
- glk: located in, EXP PMID:9023215; IEA
- glmU: located in, EXP PMID:10428949; IEA
- glnA: is active in, IBA | located in, ISS; IEA
- glpE (thiosulfate sulfurtransferase GlpE): located in, IDA PMID:10735872; IEA
- gmhA: located in, IEA; ISS PMID:8631969
- gor: located in, EXP PMID:6393625; IEA
- gpmA: located in, HDA PMID:16858726
- gpmM: located in, HDA PMID:16858726; IEA
- grcA: located in, HDA PMID:16858726; IEA
- greA: located in, HDA PMID:16858726
- grpE: located in, HDA PMID:16858726; IEA
- guaC: located in, IC PMID:3275629
- gyrA: is active in, IBA | located in, HDA PMID:16858726; IDA PMID:7952188; IEA
- gyrB: located in, IDA PMID:7952188; IEA
- hemC: is active in, IBA | located in, IDA PMID:3052434; IEA
- hemF: is active in, IBA | located in, IDA PMID:12975365; IEA
- hemN: is active in, IBA | located in, IDA PMID:12114526; IEA
- hemW: is active in, IBA | located in, IEA; ISS
- hflX: is active in, IBA | located in, IDA PMID:19181811; IEA
- hfq: located in, EXP PMID:36577380; IEA
- hscC: located in, EXP PMID:12183460; IEA
- iadA: located in, IDA PMID:7876157; IEA
- ibpB: is active in, IBA | located in, IDA PMID:22463727; IEA
- icd: located in, IDA PMID:34215
- IF-2: is active in, IBA | located in, EXP PMID:1764105; IEA
- infA: located in, EXP PMID:376343; IEA
- infC (translation initiation factor IF-3): located in, EXP PMID:330233; IEA
- ispU: located in, IDA PMID:9882662
- katE: located in, IDA PMID:3293564; IEA
- kbl: located in, IDA PMID:11318637
- kilR: located in, EXP PMID:40778775; IEA
- lacA: located in, EXP PMID:3922433; IEA
- lhgD: located in, IDA PMID:18390652
- lipA: located in, IDA PMID:15157071; IEA
- lon: located in, IDA PMID:8995294; IEA
- lpd: located in, IDA PMID:18304323; IDA PMID:4863745; IEA
- lpxA: located in, IDA PMID:3549716; IEA
- lpxB: located in, IDA PMID:6370995
- lpxC: is active in, IBA | located in, IDA PMID:3288280
- lpxD: located in, IDA PMID:8366125
- lpxH: located in, EXP PMID:12000770; IEA
- malP: located in, IDA PMID:4865311
- malZ (maltodextrin glucosidase): located in, IDA PMID:3512530; IEA
- manX: located in, EXP PMID:2951378; IDA PMID:2999119; IEA
- mdaB: located in, EXP PMID:8611590; IEA
- mdh: is active in, IBA | located in, IDA PMID:4914076; IEA
- metH: located in, IDA PMID:2668277; IDA PMID:9250984
- mhpC: located in, IDA PMID:9315862; IEA
- mhpD: is active in, IBA | located in, IDA PMID:9492273
- mlc: located in, TAS PMID:11934616; IEA
- mnmE (5-carboxymethylaminomethyluridine-tRNA synthase GTPase subunit): is active in, IBA | located in, IDA PMID:10601028; IEA
- mntS: located in, EXP PMID:21778229; IEA
- mpl: is active in, IBA | located in, IDA PMID:17384195
- mreB: located in, EXP PMID:15612918; IEA
- mtfA: located in, EXP PMID:16855233; IEA
- murB: located in, IDA PMID:16436710; IEA
- murD: located in, IDA PMID:1765076; IEA
- murF: located in, EXP PMID:2186811; IEA
- mutM: located in, IC PMID:1689309
- nadC: located in, IDA PMID:8561507
- napD: is active in, IBA | located in, IDA PMID:17901208; IEA
- napF (ferredoxin-type protein): is active in, IBA | located in, IDA PMID:17074894; IEA
- narJ: located in, IDA PMID:9305880; IEA
- nhoA: located in, ISS; IEA
- nrdB: located in, IDA PMID:13973714
- obgE: located in, EXP PMID:15292126; EXP PMID:33639093; IEA
- ompR: located in, EXP PMID:3533941; IEA
- panD: located in, EXP PMID:6767707; IEA
- parC: is active in, IBA | located in, IDA PMID:12535532; IDA PMID:1334483
- pcm: is active in, IBA | located in, IDA PMID:1860862; IEA
- pcnB: located in, IDA PMID:10361280; IDA PMID:1438224; IEA
- pdeG: located in, RCA PMID:29514851
- pfkA: located in, IDA PMID:4229913; IEA
- pheS: is active in, IBA | located in, HDA PMID:16858726; IEA
- phoU: is active in, IBA | located in, IDA PMID:3536855; IEA
- PII-2: located in, EXP PMID:11847102; EXP PMID:14668330; EXP PMID:16864585; IEA
- polA: located in, IDA PMID:16858726
- ppiB: located in, EXP PMID:1606970; EXP PMID:2007139; IEA
- prlC: located in, TAS PMID:9792922
- pssA: located in, IDA PMID:193099; IEA
- ptrA: located in, IDA PMID:374413; IEA
- ptrB: located in, IDA PMID:240839
- ptsI: located in, EXP PMID:33376208; IEA
- purF: is active in, IBA | located in, IDA PMID:7037784
- purL: is active in, IBA | located in, IDA PMID:2659070; IEA
- pyrB: is active in, IBA | located in, HDA PMID:16858726
- pyrE: is active in, IBA | located in, IDA PMID:9222315
- pyrF: located in, IDA PMID:6355062
- pyrG: located in, EXP PMID:32507415; IEA
- pyrI: located in, HDA PMID:16858726
- rapA: located in, IDA PMID:9614128
- ravA: located in, IDA PMID:16301313; EXP PMID:24454883; EXP PMID:36127320; IEA
- rbfA: located in, EXP PMID:12963368; EXP PMID:7535280; IEA
- rdcA: located in, EXP PMID:23994470; IEA
- recA: located in, IC PMID:792880; IEA
- recQ: is active in, IBA | located in, IDA PMID:2164680
- rimJ: is active in, IBA | located in, IDA PMID:385889; IEA
- rimL: is active in, IBA | located in, IDA PMID:17445774; IEA
- rimM: located in, EXP PMID:11514519; EXP PMID:9226267; IEA
- rlmF: located in, EXP PMID:18021804; IEA
- rlmH: located in, IC PMID:18755835; IEA
- rlmI: located in, IC PMID:18786544; IEA
- rlmL: located in, IC PMID:17010378; IEA
- rluD: located in, EXP PMID:33639093; IEA
- rmf: located in, IDA PMID:10947847; IDA PMID:2181444; IEA
- rne (ribonuclease E): is active in, IBA | located in, EXP PMID:11134527; IEA
- rng (RNase G): is active in, IBA | located in, EXP PMID:22509045; IEA
- rnlA: located in, EXP PMID:17895580; IEA
- rplA: located in, IDA PMID:4942547
- rplB: located in, IDA PMID:4942547
- rplC: located in, IDA PMID:4942547
- rplD (50S ribosomal subunit protein L4): located in, IDA PMID:4942547
- rplE: located in, IDA PMID:4942547
- rplF: located in, IDA PMID:4942547
- rplI: located in, IDA PMID:4942547
- rplJ: located in, IDA PMID:4942547
- rplK: located in, IDA PMID:4942547
- rplL: located in, IDA PMID:4942547; IEA
- rplM: located in, IDA PMID:4942547
- rplN: located in, IDA PMID:4942547
- rplO: located in, IDA PMID:4942547
- rplP: located in, IDA PMID:4942547
- rplQ: located in, IDA PMID:4942547
- rplR: located in, IDA PMID:4942547; IEA
- rplS: located in, IDA PMID:4942547
- rplT: located in, IDA PMID:4942547
- rplU: located in, IDA PMID:4942547; IEA
- rplV: located in, IDA PMID:4942547
- rplW: located in, IDA PMID:4942547
- rplX: located in, IDA PMID:4942547
- rplY: located in, IDA PMID:4942547
- rpmA: located in, IDA PMID:4942547
- rpmB (50S ribosomal subunit protein L28): located in, IDA PMID:4942547
- rpmC: located in, IDA PMID:4942547
- rpmD: located in, IDA PMID:4942547
- rpmE: located in, IDA PMID:4942547
- rpmF: located in, IDA PMID:4942547
- rpmG: located in, IDA PMID:4942547; IEA
- rpmH (50S ribosomal subunit protein L34): located in, IDA PMID:4942547
- rpmI: located in, IDA PMID:4942547
- rpmJ: located in, IDA PMID:4942547; IEA
- rpoA: is active in, IBA | located in, HDA PMID:16858726; IEA
- rpoB: located in, HDA PMID:16858726
- rpoC (RNA polymerase subunit beta'): located in, HDA PMID:16858726
- rpoE: located in, EXP PMID:11777003; IDA PMID:12718891; EXP PMID:9159522; IEA
- rpoS (RNA polymerase sigma factor RpoS): located in, IDA PMID:15629914; IEA
- rpsA: located in, HDA PMID:16858726; EXP PMID:342903; IDA PMID:4897206; IEA
- rpsB (30S ribosomal subunit protein S2): located in, IDA PMID:4897206
- rpsC: located in, IDA PMID:4897206
- rpsD: located in, IDA PMID:4897206
- rpsE: located in, IDA PMID:4897206; IEA
- rpsF: located in, IDA PMID:4897206; IEA
- rpsG: located in, IDA PMID:4897206
- rpsH: located in, IDA PMID:4897206; IEA
- rpsI: located in, IDA PMID:4897206; IEA
- rpsJ: located in, IDA PMID:4897206; IEA
- rpsK: located in, IDA PMID:4897206
- rpsL: located in, IDA PMID:4897206
- rpsM: located in, IDA PMID:4897206
- rpsN: located in, IDA PMID:4897206
- rpsO: located in, IDA PMID:4897206; IEA
- rpsP: located in, IDA PMID:4897206; IEA
- rpsQ: located in, IDA PMID:4897206
- rpsR (30S ribosomal subunit protein S18): located in, IDA PMID:4897206
- rpsS: located in, IDA PMID:4897206; IEA
- rpsT: located in, IDA PMID:4897206
- rpsU: located in, IDA PMID:4897206
- rsfS: located in, EXP PMID:22829778; EXP PMID:33639093; IEA
- rsgA: located in, EXP PMID:14973029; IEA
- rsmC: located in, IC PMID:9873033; IEA
- rsmH: is active in, IBA | located in, IDA PMID:10572301; IEA
- ruvB: located in, EXP PMID:21219465; IEA
- sdhE: located in, ISS; IEA
- secA: located in, IDA PMID:1837021; IEA
- serB: is active in, IBA | located in, IDA PMID:14086727
- sixA: located in, IDA PMID:17628145; IEA
- smpB: located in, EXP PMID:11917023; EXP PMID:15069072; IEA
- sodA: is active in, IBA | located in, IDA PMID:330499; IDA PMID:4580575
- sodB: located in, IDA PMID:330499; IEA
- soxR: located in, IDA PMID:9030573
- sra: located in, EXP PMID:21903814; IEA
- srkA: is active in, IBA | located in, EXP PMID:17302814; IEA
- srlB: located in, IEA; RCA PMID:3553176
- sucA: located in, IDA PMID:18304323
- sucB: located in, IDA PMID:18304323
- sucC: located in, HDA PMID:16858726
- sucD: located in, HDA PMID:16858726
- suhB: is active in, IBA | located in, IDA PMID:10747806; IEA
- syd: located in, IDA PMID:7890670
- tam: located in, EXP PMID:10224113; IEA
- tatD: located in, IDA PMID:10747959; EXP PMID:25114049; IEA
- tauD: is active in, IBA | located in, IDA PMID:16165092
- tdcA (DNA-binding transcriptional activator TdcA): located in, IDA PMID:7928991
- tdcE: located in, HDA PMID:16858726; IDA PMID:9484901; IEA
- tdh: located in, IDA PMID:6780553; IEA
- thrS: located in, IDA PMID:330505; IEA
- tig: located in, EXP PMID:8633085; IEA
- tldE: located in, IDA PMID:2082149; IEA
- tmaR: located in, EXP PMID:33376208; EXP PMID:37934665; IEA
- tmk: is active in, IBA | located in, IDA PMID:8631667
- torD: is active in, IBA | located in, IDA PMID:9632735; IEA
- tpx: located in, EXP PMID:19054092; IEA
- trpA: located in, NAS PMID:15911532; IDA PMID:4887511
- trpB: is active in, IBA | located in, NAS PMID:15911532; IDA PMID:4887511
- trxC: is active in, IBA | located in, IEP PMID:9388228; IMP PMID:9755155; IEA
- tsaC: is active in, IBA | located in, IDA PMID:15126466; IEA
- tsf (protein chain elongation factor EF-Ts): located in, HDA PMID:16858726; IEA
- tufA: located in, HDA PMID:16858726; IEA
- tusA: located in, EXP PMID:10830496; IEA
- tyrB: located in, IDA PMID:352693; IEA
- ubiE: located in, EXP PMID:30686758; IEA
- ubiF: located in, EXP PMID:30686758; IEA
- ubiG: located in, EXP PMID:30686758; IEA
- ubiH: located in, EXP PMID:30686758; IEA
- ubiI: located in, EXP PMID:30686758; IEA
- ubiJ: located in, EXP PMID:30686758; IEA
- ubiK: located in, EXP PMID:30686758; IEA
- ugpQ: located in, EXP PMID:18083802; IEA
- uspG: located in, IDA PMID:16460009
- uup: located in, IDA PMID:16407313; IEA
- viaA: located in, EXP PMID:24454883; EXP PMID:36127320; IEA
- waaZ: located in, EXP PMID:12591884; IEA
- wecB: located in, EXP PMID:8226648; IEA
- xapA: located in, IDA PMID:15808857; IEA
- xdhA: located in, NAS PMID:23201473
- xdhB: located in, NAS PMID:23201473
- xdhC: located in, NAS PMID:23201473
- yeaK: located in, IC PMID:25918376; IEA
- yfaE: located in, IDA PMID:999999
- yfaU: located in, IDA PMID:18754683; IEA
- yfeX: located in, IDA PMID:19564607; IEA
- ygiD: located in, EXP PMID:23666480; IEA
- yhbY: located in, EXP PMID:16980477; EXP PMID:33639093; IEA
- yjgA: located in, EXP PMID:16980477; EXP PMID:38842932; IEA
- ykgM (50S ribosomal subunit protein L31B): located in, IDA PMID:4942547
- zapE: is active in, IBA | located in, IDA PMID:24595368; IEA

Genes annotated directly: is active in, IBA | located in, IEA (42):
- mnmC (fused tRNA 5-aminomethyl-2-thiouridylate methyltransferase and tRNA 5-aminomethyl-2-thiouridylate synthase)
- EfpL
- pheA (fused chorismate mutase/prephenate dehydratase)
- pepA (aminopeptidase A/I)
- mukB (chromosome partitioning protein MukB)
- hmp (nitric oxide dioxygenase)
- ndk (nucleoside diphosphate kinase)
- pepB (aminopeptidase B)
- panE (2-dehydropantoate 2-reductase)
- ftnA (ferritin iron storage protein)
- pck (phosphoenolpyruvate carboxykinase (ATP))
- argS (arginine--tRNA ligase)
- yfbR (dCMP phosphohydrolase)
- cysS (cysteine--tRNA ligase)
- adk (adenylate kinase)
- ibpA (small heat shock protein IbpA)
- serC (phosphoserine/phosphohydroxythreonine aminotransferase)
- epmA (EF-P-lysine lysyltransferase)
- panB (3-methyl-2-oxobutanoate hydroxymethyltransferase)
- dtd (D-aminoacyl-tRNA deacylase)
- aroF (3-deoxy-7-phosphoheptulonate synthase, Tyr-sensitive)
- udk (uridine/cytidine kinase)
- prs (ribose-phosphate diphosphokinase)
- hslV (peptidase component of the HslVU protease)
- upp (uracil phosphoribosyltransferase)
- gstA (glutathione S-transferase GstA)
- hchA (protein/nucleic acid deglycase 1)
- ftnB (putative ferritin-like protein)
- aroA (3-phosphoshikimate 1-carboxyvinyltransferase)
- lplA (lipoate--protein ligase A)
- purA (adenylosuccinate synthetase)
- coaA (pantothenate kinase)
- cbpA (curved DNA-binding protein)
- aroG (3-deoxy-7-phosphoheptulonate synthase, Phe-sensitive)
- gmk (guanylate kinase)
- ClpB95
- Hsp33
- iscU (scaffold protein for)
- lysS (lysine--tRNA ligase)
- lysU (lysyl-tRNA synthetase)
- metB (O-succinylhomoserine(thiol)-lyase/O-succinylhomoserine lyase)
- fbp (fructose-1,6-bisphosphatase 1)

Genes annotated directly: located in, IEA (509):
accD, ackA, acpS, adiA, agaB, agaV, aidB, alaA, alaC, alaS, allC, allD, AllK, amn, ampD, apt, araA, araC, arcA, arfB, argA, argB, argC, argD, argE,
argF, argG, argH, argI, argR, aroK, aroL, asnA, asnS, aspS, atoB, avtA, baeR, basR, bidA, bioA, bioD, bioH, bolA, btuR, cadA, caiB, cbeA, cecR, cfa,
chbA, chbB, cheW, cheZ, citD, citE, citF, clpP, cmk, coaD, coaE, cpxR, creB, crr, cspB, cspC, cspD, cspE, cspF, cspG, cspH, cspI, csrA, cueR, cusR,
cutA, cutC, cyaA, cynR, cysB, cysE, cysH, dapA, dapB, dapD, dapF, dbpA, dcuR, ddlA, ddlB, ddpX, deoB, deoC, deoD, dhaL, dkgA, dkgB, dmlA, dpiA, dps,
dut, eda, eno, entH, epd, ettA, eutD, evgA, fabA, fabB, fabH, fabR, fabZ, fadJ, fadR, fbaB, fcl, feoA, fes, ffh, fimZ, fklB, flgN, flhC, flhD,
fliA, fliH, fliI, fliT, fnr, folD, frmR, fruB, frvA, frwB, frwD, fryA, fryB, fsaA, fsaB, fucI, fumC, fur, gadB, gapA, gatA, gatB, gcvA, gcvR, ghrA,
ghrB, glaR, glcB, glmS, glnG, glnL, glnS, glpD, glpX, glrR, gltA, gltX, glyA, glyQ, glyS, gmhB, gpsA, groL, groS, grxD, hcp, hemE, hemH, hemL, hflD,
hisA, hisB, hisF, hisG, hisH, hisI, hisS, hprR, hpt, hslU, hspQ, htpG, hyuA, idi, ihfB, ileS, ilvC, ilvH, ilvN, ilvY, iraD, iraM, iraP, iscS, ispA,
ispH, kbp, kdgR, kdpD, kdpE, kdsA, kdsB, ldcA, ldcC, leuA, leuB, leuS, lipB, lptB, lsrF, lsrG, lsrK, lsrR, lysR, maeA, malQ, manA, matA, matP, metA,
metC, metG, metJ, metK, metR, mfd, mgsA, miaB, mlaB, mnmA, mnmG, mntR, mobA, modE, mpaA, mraZ, mtn, mug, mukE, mukF, murA, murC, murE, mutH, nadA,
nadB, nadE, nadK, nadR, nagZ, nanA, nanQ, narW, nfeF, nfi, nhaR, nirD, norV, norW, npr, nrdD, nrdG, nuoC, nuoG, nusA, ogt, orn, osmC, panC, pdxA,
pdxB, pdxJ, pepE, pepP, pepT, pflA, pflB, pflC, pflD, pgi, pgk, pgm, pheT, phoB, phoH, phoP, plsX, pnp, ppa, ppiC, pptA, preA, prfA, prfC, prlF,
prmA, proA, proB, proC, proQ, proS, prpC, prpR, pspA, pspD, pspF, pta, pth, ptsA, ptsH, ptsN, ptsP, punR, purM, pyrD, pyrH, pyrR, qseB, queA, queF,
queG, rbsD, rbsK, rcnR, rdgC, recF, recN, recX, RF2, rhaA, rhaD, rhaM, rhaR, rhaS, rhlB, rhlE, ridA, rimI, rimO, rimP, rlmB, rlmE, rlmG, rlmM, rlmN,
rna, rnb, rnc, rnd, rnhA, rnhB, rnr, rpe, rpoD, rpoH, rraA, rraB, rsd, rsmA, rsmB, rsmE, rsmF, rsmG, rsmI, rsmJ, rstA, rtcA, ruvA, ruvC, sbmC,
secB, selA, selB, seqA, serS, sgcA, sgcB, slmA, slyD, soxS, speC, speE, speF, speG, spoT, srmB, sseA, sthA, sufC, sufE, sufS, symE, talA, talB, tdk,
tehB, thiG, thiI, thrB, thyA, tilS, tmcA, tnaA, tomB, torR, tpiA, treC, treF, trmD, trmJ, trmL, trpR, trpS, trxB, tsaB, tsaD, tsaE, ttcA, tufB, tus,
tusB, tusC, tusD, tusE, tyrA, tyrR, tyrS, ubiC, udp, uhpA, ulaB, ulaC, ulaG, ulaR, umpG, ung, uspA, uspC, uspD, uspE, uvrA, uvrB, uvrC, uvrD, uvrY,
valS, wbbI, wcaB, xerC, xerD, xseA, xseB, xylA, yaaA, yadI, yafD, yagE, ybaB, ybaK, ybdL, ybeY, ybeZ, ybhB, ybhK, ybiW, ybiY, yceF, ycjU, ydfB, yeaG,
yebC, yedP, yeeN, yegS, yeiL, yejK, yfiC, yfiF, yfiH, ygcU, ygfZ, yggI, yhaK, yhbO, yhdE, yhdH, yhfW, yhgF, yiaK, yibL, yigI, yjhH, yjjG, ypfM, yqeF,
yqgB, yqgF, ytfE, zapA, zapB, zapC, zapD, zinT, zraR

Genes annotated directly: is active in, IBA (82):
- rimK (ribosomal protein S6 modification protein)
- yfhL (putative 4Fe-4S cluster-containing protein YfhL)
- yeeZ (putative epimerase YeeZ)
- argK (methylmalonyl-CoA mutase-interacting GTPase YgfD)
- galT (galactose-1-phosphate uridylyltransferase)
- clpA (ATP-dependent Clp protease ATP-binding subunit ClpA)
- pyrC (dihydroorotase)
- yhfS (putative aminotransferase YhfS)
- moeA (molybdopterin molybdotransferase)
- yciH (putative translation factor)
- pykA (pyruvate kinase 2)
- trxA (thioredoxin 1)
- msrB (methionine sulfoxide reductase B)
- chaC (glutathione-specific gamma-glutamylcyclotransferase)
- bcp (thiol peroxidase)
- yfcD (putative Nudix hydrolase YfcD)
- yghT (putative ATP-binding protein YghT)
- puuB (gamma-glutamylputrescine oxidase)
- ykfA (putative GTP-binding protein YkfA)
- ycdY (chaperone protein YcdY)
- yciA (acyl-CoA thioesterase YciA)
- cysK (cysteine synthase A)
- ribE (6,7-dimethyl-8-ribityllumazine synthase)
- folX (dihydroneopterin triphosphate 2'-epimerase)
- purN (phosphoribosylglycinamide formyltransferase 1)
- pykF (pyruvate kinase 1)
- moeB (molybdopterin-synthase adenylyltransferase)
- yfjP (putative GTP-binding protein YfjP)
- pphA (phosphoprotein phosphatase 1)
- msrA (methionine sulfoxide reductase A)
- folB (dihydroneopterin aldolase)
- prkB (putative phosphoribulokinase)
- grxC (reduced glutaredoxin 3)
- gstB (glutathione S-transferase GstB)
- thiF (sulfur carrier protein ThiS adenylyltransferase)
- yqjG (glutathionyl-hydroquinone reductase YqjG)
- yeiR (zinc-binding GTPase YeiR)
- yggS (PLP homeostasis protein)
- iscA (iron-sulfur cluster insertion protein IscA)
- ychF (redox-responsive ATPase YchF)
- ybgI (radiation resistance protein YbgI)
- pphB (phosphoprotein phosphatase 2)
- psuG (pseudouridine-5'-phosphate glycosidase)
- yajL (protein/nucleic acid deglycase 3)
- yigZ (IMPACT family member YigZ)
- dadA (D-amino acid dehydrogenase)
- mqo (malate:quinone oxidoreductase)
- agaI (putative deaminase AgaI)
- yhdJ (DNA adenine methyltransferase)
- yghU (disulfide reductase/organic hydroperoxide reductase)
- glgB (1,4-alpha-glucan branching enzyme)
- yccU (putative HspQ acetyl donor)
- carB (carbamoyl-phosphate synthetase large subunit)
- grxA (reduced glutaredoxin 1)
- gshB (glutathione synthetase)
- tgt (tRNA-guanine transglycosylase)
- yggU (DUF167 domain-containing protein YggU)
- yghR (putative ATP-binding protein YghR)
- sufA (iron-sulfur cluster insertion protein SufA)
- cysM (cysteine synthase B)
- sspA (stringent starvation protein A)
- yjiA (P-loop guanosine triphosphatase YjiA)
- phnN (ribose 1,5-bisphosphate phosphokinase)
- ytjC (putative phosphatase)
- nagB (glucosamine-6-phosphate deaminase)
- pdxI (pyridoxal reductase)
- selD (selenide, water dikinase)
- hinT (purine nucleoside phosphoramidase)
- yeaD (putative aldose 1-epimerase YeaD)
- ydiO (putative acyl-CoA dehydrogenase YdiO)
- nudI (pyrimidine deoxynucleotide diphosphatase NudI)
- rppH (RNA pyrophosphohydrolase)
- cobC (putative adenosylcobalamin phosphatase/alpha-ribazole phosphatase)
- yncG (putative glutathione S-transferase YncG)
- scpA (methylmalonyl-CoA mutase)
- ubiD (3-octaprenyl-4-hydroxybenzoate decarboxylase)
- umpH (UMP phosphatase)
- birA (DNA-binding transcriptional repressor/biotin-)
- alkB (DNA oxidative demethylase)
- yfcG (disulfide bond oxidoreductase YfcG)
- fau (5-formyltetrahydrofolate cyclo-ligase)
- yieK (putative glucosamine-6-phosphate deaminase YieK)

Complexes and other annotated entities (6):
- 2-oxoglutarate dehydrogenase complex: located in, IDA PMID:18304323
- 30S small ribosomal subunit: located in, IDA PMID:4897206
- 50S large ribosomal subunit: located in, IDA PMID:4942547
- Chemotaxis phosphorelay complex CheA-CheY: located in, IDA PMID:21642453
- TrpAB tryptophan synthase complex: located in, NAS PMID:15911532
- XdhABC xanthine dehydrogenase complex: located in, NAS PMID:23201473

GO term: cytoplasm
The contents of a cell excluding the plasma membrane and nucleus, but including other subcellular structures.
Identifier: GO:0005737
Parent terms: is a cellular anatomical structure; part of intracellular anatomical structure
Child terms with annotated genes: cytoplasmic exosome (RNase complex) (4); cytosol (1098); acetolactate synthase complex (6); anthranilate synthase complex (2); carbamoyl-phosphate synthase complex (2); acetyl-CoA carboxylase complex (4); alkyl hydroperoxide reductase complex (2); phenylalanine-tRNA ligase complex (2); glycerol-3-phosphate dehydrogenase (FAD) complex (4); cysteine synthase complex (2); sulfate adenylyltransferase complex (ATP) (2); glycolate oxidase complex (1); glycine-tRNA ligase complex (2); imidazoleglycerol-phosphate synthase complex (2); type I site-specific deoxyribonuclease complex (3); anaerobic ribonucleoside-triphosphate reductase complex (2); cytoplasmic replication fork (2); tricarboxylic acid cycle heteromeric enzyme complex (7); signal recognition particle (1); phosphopantothenoylcysteine decarboxylase complex (1); iron-sulfur cluster assembly complex (8)
